Organism: Xenopus tropicalis
Source: Alliance of Genome Resources disease annotations
Evidence codes: IEA electronic annotation

Associated genes (5):
- cat (catalase, gene 1): marker via orthology, IEA based on CAT (Hsa)
- cat.3 (catalase, gene 3): marker via orthology, IEA based on CAT (Hsa)
- cat.2 (catalase, gene 2): marker via orthology, IEA based on CAT (Hsa)
- hnrnpk (heterogeneous nuclear ribonucleoprotein K): implicated via orthology, IEA based on HNRNPK (Hsa)
- ctss (cathepsin S): marker via orthology, IEA based on CTSS (Hsa)

Further genes annotated to more specific terms (2):
- cenpc (centromere protein C)
- fbn1 (fibrillin 1)

Disease: Raynaud disease
A peripheral vascular disease that is characterized by bilateral Raynaud phenomenon, the abrupt onset of digital paleness or cyanosis in response to cold exposure or stress.
Identifier: DOID:10300
Synonyms: hereditary cold fingers; Raynaud's disease; Raynaud's syndrome; Raynaud phenomenon; Raynauds disease
Parent terms: is a peripheral vascular disease
Child terms with annotated genes: CREST syndrome (2)
